phosphate ion homeostasis (GO:0055062)
Mus musculus, miEAA, GO Annotations indirect mature

microRNAs (29):
mmu-miR-1199-5p mmu-miR-122-5p mmu-miR-129-1-3p mmu-miR-129-2-3p mmu-miR-129-5p mmu-miR-1306-5p mmu-miR-136-5p mmu-miR-155-5p mmu-miR-17-5p mmu-miR-1896 mmu-miR-1971 mmu-miR-1981-5p mmu-miR-19b-3p mmu-miR-202-5p mmu-miR-223-3p mmu-miR-301b-3p mmu-miR-3064-5p mmu-miR-3085-3p mmu-miR-324-3p mmu-miR-329-3p mmu-miR-331-3p mmu-miR-340-5p mmu-miR-3470a mmu-miR-362-3p mmu-miR-425-5p
mmu-miR-467b-5p mmu-miR-5101 mmu-miR-590-3p mmu-miR-712-5p
